microRNA: cfa-miR-8864
Species: Canis lupus familiaris
Database: miRDB v6.0
Method: targets predicted by MirTarget, scored from 50 to 100; a score above 80 is most likely real

Predicted targets, score 80 to 90 (23):
GYS2, LOC100683958, ATM, AP2B1, COL15A1, RHPN2, SHROOM1, DNAL1, TMEM204, EIF3F, SLC4A5, TARS3, SDC1, HACE1, ADAM19, LOC475707, DNASE2, H3C7, FOXP4, JPH1, ACTR8, F3, TMPRSS11F

Predicted targets, score 90 to 100 (6):
- BCAP29 (B cell receptor associated protein 29)
- DGKE (diacylglycerol kinase epsilon)
- LRRC74B (leucine rich repeat containing 74B)
- MEIOC (meiosis specific with coiled-coil domain)
- TECTB (tectorin beta)
- ZIC5 (Zic family member 5)

Transcript models since retired from RefSeq, score 80 or more (32):
- XM_003432274
- XM_005618848
- XM_005621318
- XM_005630949
- XM_005631983
- XM_005631984
- XM_005631985
- XM_005631986
- XM_005631987
- XM_005637882
- XM_005639502
- XM_005642436
- XM_014108765
- XM_014113192
- XM_014113193
- XM_014116747
- XM_014119250
- XM_014119557
- XM_014119612
- XM_014120263
- XM_014120264
- XM_014120265
- XM_014120266
- XM_014120827
- XM_014121528
- XM_014121944
- XM_014121945
- XM_014121993
- XM_014121994
- XM_533883
- XM_536184
- XM_844550
